H3K4me1_Brain Anterior Caudate
Homo sapiens, Harmonizome dataset Roadmap Epigenomics Histone Modification Site Profiles

Set type: histone modification site profile
Association: gene-histone modification site profile associations by modification of histone near gene in cell or tissue
Measurement: histone DNA-binding by ChIP-seq

Genes (2921):
AAGAB, AASDH, ABCA9, ABCB6, ABCC8, ABCG2, ABHD1, ABHD3, ABL1, ABLIM2, ABR, ABRAXAS1, ABT1, ACAA1, ACACA, ACAD9, ACADL, ACAP2, ACAT2, ACER2, ACO2, ACOT2, ACOT7, ACOX1, ACOX2,
ACOX3, ACSF2, ACSM5, ACSS2, ACTL6A, ACTR10, ACTR1A, ACTR6, ACYP2, ADAM11, ADAM12, ADAM22, ADAM23, ADAM8, ADAMTS14, ADAMTS15, ADAMTS16, ADAMTS20, ADAMTS6, ADAMTS7, ADARB2, ADCY6, ADGRV1, ADH5, ADIRF,
ADK, ADRA2A, ADRM1, ADSL, ADSS1, AFG1L, AFG2A, AFG3L1P, AGBL2, AGBL4, AGBL5, AGK, AGPAT2, AGTRAP, AHI1, AHI1-DT, AIDA, AIG1, AIRIM, AK8, AKAIN1, AKAP19, AKT1, ALDH1A3, ALDH2,
ALDH5A1, ALG1, ALG10, ALG12, ALG14, ALG6, ALKAL1, ALKAL2, ALKBH1, ALKBH4, ALKBH6, ALPL, ALS2CL, ALX1, AMDHD1, AMT, ANAPC11, ANAPC13, ANAPC15, ANAPC16, ANAPC4, ANG, ANGPTL5, ANKDD1A, ANKK1,
ANKRA2, ANKRD18B, ANKRD18DP, ANKRD19P, ANKRD24, ANKRD26, ANKRD27, ANKRD28, ANKRD29, ANKRD31, ANKRD34B, ANKRD35, ANKRD36BP1, ANKRD42, ANKRD49, ANKRD53, ANKRD6, ANKRD9, ANKS3, ANLN, ANO10, ANTXR2, ANXA7, AOAH, AOX1,
AP2M1, AP3B2, AP3M1, AP4E1, AP5Z1, APAF1, APBA3, APEX2, APOBEC3B, APOE, APOM, APRT, APTX, AQP3, AQP5, ARFGAP3, ARFIP1, ARFIP2, ARFRP1, ARHGAP4, ARHGDIA, ARHGEF12, ARHGEF25, ARHGEF28, ARHGEF6,
ARIH2OS, ARL16, ARL3, ARL5C, ARL6IP1, ARL6IP4, ARMH1, ARMH4, ARPC1B, ARRDC1, ARSA, ART5, AS3MT, ASAP1, ASB16-AS1, ASB3, ASGR2, ASPHD1, ATAD3A, ATAD3B, ATAD5, ATF6B, ATG2A, ATG4A, ATM,
ATOH1, ATOH7, ATP2A1, ATP2B1, ATP2C2, ATP5PD, ATP6V0B, ATP6V1C2, ATP6V1E2, ATP7B, ATP8B3, ATPAF2, ATXN7L2, AUNIP, AUP1, AURKB, B3GALNT1, B3GALT5-AS1, B4GALT2, B4GALT6, B9D2, BAAT, BABAM1, BAD, BAG1,
BAHD1, BANF1, BATF2, BATF3, BBOF1, BBS4, BCAM, BCAS3, BCAT1, BCCIP, BCDIN3D, BCKDHA, BCL11A, BCL2L12, BCL3, BCL7B, BCO1, BCRP2, BEAN1, BHLHA9, BHMT, BICDL1, BICRAL, BIK, BLM,
BLOC1S5, BLOC1S5-TXNDC5, BLTP2, BLTP3A, BLZF1, BMAL2, BMI1, BMP3, BMS1, BOLA1, BOLA3, BOLA3-DT, BOP1, BPHL, BRCA1, BRCA2, BRCC3, BRD3OS, BRD7P3, BRF2, BRIP1, BRIX1, BRME1, BRMS1, BROX,
BRWD1-AS1, BST1, BTBD17, BTBD7, BTBD9, BTC, BTF3L4, BUB1B, BUB3, C10orf120, C10orf88, C10orf90, C11orf65, C12orf75, C14orf119, C14orf180, C15orf40, C17orf100, C17orf75, C18ORF21, C18orf54, C19orf48P, C1orf53, C1orf74, C1QTNF2,
C1R, C1RL, C1RL-AS1, C1S, C2orf15, C2orf42, C3, C3orf80, C4orf36, C4orf46, C4orf51, C5orf22, C5orf34, C5orf52, C5orf63, C6orf118, C8orf33, C8orf34, C8orf44, C8orf44-SGK3, C8orf74, CA13, CA3, CA5B, CABLES2,
CACNA1G, CACNA2D4, CACNB4, CACNG6, CALB1, CALB2, CALCB, CAMTA2, CAP2, CAPN15, CAPN9, CAPSL, CARMIL1, CARTPT, CASC15, CASC3, CASP6, CASTOR1, CAVIN2, CAVIN3, CBFA2T2, CBFA2T3, CBX2, CBX5, CBY1,
CC2D1A, CC2D2B, CCBE1, CCDC121, CCDC124, CCDC134, CCDC137, CCDC14, CCDC141, CCDC149, CCDC15, CCDC150, CCDC171, CCDC174, CCDC175, CCDC180, CCDC24, CCDC25, CCDC38, CCDC39, CCDC43, CCDC47, CCDC51, CCDC59, CCDC61,
CCDC7, CCDC80, CCDC83, CCDC93, CCKAR, CCKBR, CCN1, CCN2, CCNA1, CCNA2, CCNB1, CCNL2, CCNP, CCNQ, CCT6A, CCT6A2P, CCT6B, CD109, CD1D, CD72, CDC25A, CDC37, CDC42SE1, CDCA4, CDH20,
CDH3, CDHR1, CDK10, CDK2, CDK5R2, CDK5RAP3, CDKL4, CDNF, CDPF1, CDR2L, CDS1, CDT1, CEACAM1, CECR3, CELF4, CELF6, CELSR3, CENPA, CENPBD1P, CENPE, CENPF, CENPH, CENPO, CENPP, CENPU,
CEP126, CEP131, CEP135, CEP15, CEP152, CEP19, CEP295, CEP350, CEP43, CEP55, CEP63, CEP72, CEP85L, CERCAM, CERKL, CERT1, CFAP119, CFAP141, CFAP210, CFAP263, CFAP299, CFAP418, CFAP52, CFAP61, CFAP65,
CFAP69, CFAP77, CFAP90, CFAP91, CFAP95, CFAP97, CFDP1, CFL1, CFTR, CHAC2, CHCHD4, CHCHD6, CHD1, CHD3, CHFR, CHMP5, CHPF, CHRD, CHRDL2, CHRNA1, CHRNA5, CHST14, CHST8, CHTF8, CIAPIN1,
CIBAR1, CIBAR1-DT, CILK1, CIMAP1C, CIMIP5, CIMIP6, CISD2, CIT, CITED1, CKAP2L, CKS2, CLCF1, CLDN22, CLEC10A, CLEC11A, CLGN, CLMP, CLN3, CLN6, CLOCK, CLP1, CLPTM1, CLPTM1L, CLUL1, CLVS2,
CLYBL, CMAHP, CMC1, CMPK2, CMSS1, CMTM8, CMYA5, CNEP1R1, CNIH3, CNOT11, CNPPD1, CNPY1, CNTN6, CNTNAP2, COA4, COG8, COL13A1, COL14A1, COL15A1, COL24A1, COL25A1, COL8A1, COLCA1, COMMD1, COMMD10,
COMMD4, COP1, COPG2, COPS2, COPS5, COPS7A, COQ7, COQ9, CORO2A, COX15, COX4I1, COX6A2, COX7A2L, COXFA4L2, CP, CPA5, CPAP, CPED1, CPLANE2, CPNE4, CPNE6, CPSF4, CPT1B, CPTP, CPXM1,
CR1, CR2, CRACDL, CRELD2, CRHBP, CRIP3, CRLS1, CRMA, CRNDE, CROT, CRPPA, CRYAB, CRYBB1, CRYBG1, CRYZ, CSMD2, CSNK1G1, CST3, CTC1, CTNND2, CTRB1, CTSA, CTSC, CTSF, CTSK,
CUTC, CWC15, CWF19L1, CXCL16, CXCL3, CXCL5, CYB561A3, CYB5A, CYB5B, CYB5R1, CYB5R2, CYC1, CYFIP1, CYP24A1, CYP26A1, CYP46A1, CYP4F11, CYP4F3, CYTH1, DAB2IP, DACT1, DALRD3, DAPK3, DAPL1, DBF4,
DBF4B, DBN1, DBNDD1, DBX1, DBX2, DCAF15, DCAF4, DCAF6, DCBLD2, DCDC1, DCLRE1A, DCT, DCTN3, DCTN5, DCTPP1, DCXR, DDHD2, DDO, DDX11, DDX27, DDX42, DDX47, DDX51, DDX54, DDX60,
DDX60L, DEDD2, DEF8, DELEC1, DENND10, DENND10P1, DENND1B, DENND1C, DENND6B, DEPDC1, DEPDC1B, DERL2, DGCR5, DGKA, DGKD, DGKK, DHDDS, DHDH, DHFR, DHRS4, DHRS9, DHX30, DHX34, DHX35, DHX57,
DIDO1, DIP2A, DIRAS1, DIS3, DISP1, DKFZP434A062, DKK1, DKK2, DKKL1, DLEU7, DLG2, DLGAP1, DLGAP4, DLGAP5, DLL3, DLL4, DLX3, DLX6, DMAC2, DMAC2L, DMC1, DMRT2, DMRTA1, DMRTA2, DMWD,
DNA2, DNAAF11, DNAAF19, DNAAF2, DNAAF3, DNAAF8, DNAH1, DNAH11, DNAH3, DNAI2, DNAJB14, DNAJB5, DNAJC10, DNAJC13, DNAJC17, DNAJC24, DNAJC4, DNAL4, DNLZ, DNPH1, DNTTIP1, DOC2A, DOC2GP, DOCK3, DOCK7,
DOCK9, DOK4, DOK6, DONSON, DOP1A, DPCD, DPEP2, DPH1, DPH3, DPH5, DPM1, DPP7, DPP9, DPY19L4, DPY30, DPYSL2, DRAM2, DRC2, DRC9, DSCAM, DSCC1, DTNBP1, DTWD1, DTWD2, DTYMK,
DUS2, DUS3L, DUSP1, DUSP12, DUSP2, DUSP4, DUT, DXO, DYDC1, DYDC2, DYNC2LI1, DYNLL1, DYNLRB2, DYNLT2, DYRK3, DZANK1, DZIP3, E2F2, E2F5, EBF2, EBPL, ECE2, ECI1, ECI2, ECRG4,
ECSIT, EDNRA, EEF1AKMT2, EEF1B2, EEF1D, EEF1DP3, EEIG2, EFCAB6, EFCAB7, EFL1, EFTUD2, EGF, EGFLAM, EID2, EID2B, EID3, EIF1AD, EIF2B5, EIF3D, EIF3I, EIF3K, EIF4E2, EIF4ENIF1, EIF5A2, EIF5B,
EIF6, ELAVL3, ELL3, ELN, ELOC, ELOVL3, ELP6, EMBP1, EMC4, EMC8, EMD, EMG1, EMILIN1, EMSY, EMX1, EMX2, ENAH, ENO3, ENPP5, ENTPD3, ENTPD5, ENTR1, ENTREP2, EPB41L5, EPDR1,
EPHA1, EPHA3, EPHB2, EPOP, ERAL1, ERAP2, ERC2, ERCC4, ERCC8, EREG, ERGIC3, ERH, ERI1, ERICH3, ERICH6B, ERLEC1, ERMARD, ERN1, ERO1B, ERVMER34-1, ESF1, ESPL1, ESR2, ESRP1, ESRRG,
ESX1, ETFDH, ETV3, ETV4, EVA1A, EVC2, EXD3, EXO1, EXO5, EXOC7, EXOC8, EXOSC5, EXOSC9, EYA3, EZH2, F2R, F2RL1, F5, FAAP100, FABP3, FABP7, FAF1, FAF2, FAHD1, FAHD2A,
FAHD2B, FAM111B, FAM151B, FAM161A, FAM161B, FAM162B, FAM181A-AS1, FAM184B, FAM201A, FAM216A, FAM218A, FAM227B, FAM229B, FAM234A, FAM241B, FAM32A, FAM3A, FAM3C, FAM47E-STBD1, FAM50B, FAM53A, FAM89B, FANCE, FANCF, FANCI,
FBF1, FBN2, FBXL18, FBXL20, FBXO17, FBXO27, FBXO4, FBXW5, FBXW7, FCHO2, FCRLA, FDX2, FDXACB1, FDXR, FERMT2, FERMT3, FERRY3, FETUB, FGD4, FGF10, FGF12, FGF5, FGF7, FGF8, FGF9,
FGFR1OP2, FHIP1A, FHIP2B, FHOD3, FIBCD1, FIG4, FIGLA, FIGNL1, FILIP1, FKBP1B, FKTN, FLAD1, FLJ30679, FLJ33534, FLRT2, FMO4, FNBP1L, FNDC4, FOSL1, FOXD2, FOXI2, FOXJ1, FOXL2, FOXL2NB, FOXP2,
FOXRED1, FRAS1, FREM2, FRK, FRMD3, FRMPD1, FSBP, FSD1L, FSTL5, FTCDNL1, FTO, FUT8, FUZ, FXN, FXYD5, FYB2, G0S2, G6PD, GAB2, GABRG1, GABRG2, GADL1, GALE, GALM, GALNS,
GALNT12, GALNT3, GALNT9, GALNTL6, GALR1, GANC, GAPDHS, GAPVD1, GARIN2, GARS1, GART, GAS5, GATB, GATC, GBX1, GBX2, GCC1, GCC2, GCDH, GDAP1L1, GDAP2, GDF5, GEMIN6, GFOD3P, GFUS,
GGH, GGT1, GGT5, GHR, GID4, GID8, GIMAP8, GIN1, GINS4, GIPC2, GJC1, GJC3, GJD2, GLB1L2, GLDC, GLI4, GLIPR1L1, GLIPR1L2, GLMN, GLRA3, GLRA4, GLS2, GLYATL1, GLYATL2, GMDS,
GMEB1, GMEB2, GMNC, GNAL, GNAT1, GNG12, GNG2, GNL2, GNPTG, GOLGA1, GON7, GOPC, GOSR1, GPALPP1, GPAT3, GPC2, GPC3, GPN1, GPN3, GPR101, GPR12, GPR135, GPR161, GPR176, GPR21,
GPR25, GPR3, GPR35, GPR52, GPR68, GPRC5A, GPRC5C, GPS1, GPSM1, GPX1, GPX4, GRAMD1C, GREM1, GREM2, GRHL2, GRHL3, GRIN1, GRIN3A, GRIP1, GRK4, GRPEL1, GRPEL2, GSE1, GSTM2, GTF2F2,
GTF2H1, GTF2IRD1, GTPBP1, GTPBP10, GTPBP4, GUCY2EP, GUF1, GUSBP11, GUSBP5, GYG1, GYPC, GYS1, H2AC11, H2AC15, H2AC16, H2AC17, H2AC25, H2AJ, H2BC10, H2BC11, H2BC15, H2BC17, H2BC26, H3C7, H4C16,
H4C9, HAAO, HAGH, HAND1, HAP1, HAPLN1, HARS2, HAS2, HAUS5, HBM, HCG25, HCK, HCN1, HDAC6, HDAC9, HEATR5A, HEBP2, HECA, HECTD1, HECTD4, HELB, HELLS, HELQ, HELT, HELZ2,
HEMK2, HENMT1, HES1, HES4, HEY2, HFE, HGS, HIBADH, HIGD2B, HILPDA, HIRIP3, HJURP, HLCS, HMBOX1, HMCN1, HMGA2, HMGCL, HMGN2, HNRNPKP3, HOXB13, HOXB2, HOXB4, HOXB9, HOXC10, HPDL,
HPGD, HPS4, HPX, HS3ST3A1, HS3ST3B1, HSBP1L1, HSD11B1L, HSD17B1, HSD17B10, HSD17B14, HSD3B7, HSD52, HSDL2, HSF1, HSPA14, HSPB6, HSPB7, HSPD1, HTR1A, HTR1E, HTR2A, HTRA2, HUNK, HYAL3, HYI,
IBA57, ICAM1, ICOSLG, IDH3A, IDH3B, IDH3G, IDNK, IFNLR1, IFRD1, IFT140, IFT22, IFT52, IFT54, IFT80, IFTAP, IGBP1, IGF2BP1, IGF2BP2, IGF2BP3, IGFBP6, IGHMBP2, IGSF9, IKZF4, IL10, IL10RB,
IL11RA, IL12A, IL13RA1, IL7, IMMP1L, IMP4, IMPACT, IMPDH2, INAFM1, INF2, ING4, INPP5E, INPP5F, INPP5J, INTS1, INTS11, INTS13, INTS15, IPO9, IQCH, IQGAP2, IQGAP3, IRAK4, IRF4, IRF7,
IRF8, IRX2-DT, IRX3, IRX6, ISG15, ISG20, ISM2, ISYNA1, ITGA11, ITGA3, ITGA8, ITGB2, ITGB3, ITGB3BP, ITGB4, ITIH5, ITPA, ITPR3, JCAD, JHY, JMJD4, JPH1, JPT2, KANK1, KANK4,
KATNAL2, KCNA1, KCNB2, KCND2, KCNE3, KCNH7, KCNIP4, KCNJ13, KCNK12, KCNQ4, KCNS2, KCNT2, KCNV1, KCP, KCTD18, KCTD19, KCTD20, KDM1B, KDM3B, KDM4D, KDM6B, KGD4, KIAA0586, KIAA0825, KIAA1143,
KIAA1217, KIF15, KIF16B, KIF18B, KIF20B, KIF2C, KIF4A, KL, KLF4, KLHDC9, KLHL28, KLHL35, KMT5C, KNL1, KPNA2, KPNA5, KPTN, KRABD4, KRAS, KRT83, KRTAP5-2, KY, L2HGDH, L3MBTL1, L3MBTL2,
LAMA3, LAMB2, LAMP1, LAMP3, LAMTOR5, LARS2, LCLAT1, LCTL, LEO1, LETMD1, LGALS1, LGALS17A, LGALS8-AS1, LGI1, LGI2, LGMN, LGR5, LHFPL3, LHX1, LIG1, LIMA1, LIMK1, LIN28A, LIN9, LINC00111,
LINC00235, LINC00310, LINC00339, LINC00469, LINC00471, LINC00473, LINC00486, LINC00574, LINC00612, LINC00852, LINC01465, LINC01621, LINC02393, LINC02872, LINC02880, LINC02897, LINC02908, LIPT1, LIPT2, LLGL2, LLPH, LMAN1, LMF2, LMNTD2, LMOD1,
LNP1, LOC100129518, LOC100129620, LOC100130357, LOC100130705, LOC100130950, LOC100131655, LOC100268168, LOC100270746, LOC100271832, LOC100379224, LOC100499484, LOC100499489, LOC100505715, LOC100506384, LOC100506469, LOC100506474, LOC100506585, LOC100507053, LOC100507250, LOC100652768, LOC113230, LOC148413, LOC148709, LOC151484,
LOC154449, LOC155060, LOC284798, LOC284865, LOC285626, LOC339807, LOC344967, LOC389705, LOC392232, LOC440461, LOC554223, LOC643923, LOC644554, LOC646471, LOC647323, LOC728743, LOC729506, LOC729609, LOXL1, LOXL4, LPAR2, LPAR3, LPCAT1, LPIN3, LPL,
LRFN2, LRFN3, LRFN4, LRFN5, LRP10, LRP12, LRP2, LRP3, LRRC10B, LRRC20, LRRC25, LRRC28, LRRC41, LRRC52, LRRC55, LRRC59, LRRC70, LRRK2, LRTM1, LRTOMT, LRWD1, LSG1, LSMEM2, LSR, LTBR,
LUZP2, LVRN, LY75, LY75-CD302, LYAR, LYPD3, LYRM1, LZIC, MAB21L2, MACF1, MACROD1, MAD2L2, MAK16, MALT1, MAN1B1, MAN2C1, MAP1LC3B2, MAP1S, MAP3K13, MAP3K6, MAP4K2, MAP7D1, MAPKAPK5-AS1, MARCHF4, MASP1,
MATCAP2, MATK, MATN3, MATR3, MAU2, MB21D2, MBLAC2, MBOAT1, MCC, MCEE, MCF2L2, MCFD2, MCIDAS, MCM10, MCM2, MCM3AP, MCM4, MCMDC2, MCOLN1, MCPH1, MCRIP1, MCRS1, MCTP1, MDGA1, MDH2,
ME1, MECOM, MED1, MED12, MED18, MED22, MED29, MED6, MED7, MEF2A, MEF2B, MEGF6, MELTF, MELTF-AS1, MEOX2, METAP1D, METRN, METTL14, METTL18, METTL26, METTL2A, METTL3, MFAP4, MFF, MFN1,
MGC15885, MGC2889, MGMT, MICAL3, MICU2, MINAR1, MIR1181, MIR1207, MIR1228, MIR124-1, MIR1248, MIR1258, MIR125A, MIR1284, MIR1470, MIR152, MIR155HG, MIR17, MIR18A, MIR1913, MIR1915HG, MIR1976, MIR199B, MIR19A, MIR19B1,
MIR20A, MIR2116, MIR30E, MIR3131, MIR3136, MIR3151, MIR3153, MIR3154, MIR3155A, MIR3155B, MIR3160-2, MIR3185, MIR34C, MIR3911, MIR3926-1, MIR3926-2, MIR4281, MIR4289, MIR4323, MIR4427, MIR4429, MIR4434, MIR4437, MIR4441, MIR4479,
MIR4488, MIR4519, MIR4646, MIR4655, MIR4689, MIR4691, MIR4692, MIR4715, MIR4720, MIR4749, MIR4754, MIR4767, MIR4779, MIR497, MIR575, MIR596, MIR600HG, MIR601, MIR618, MIR9-1, MIR9-2HG, MIR92A1, MIRLET7I, MIS12, MKI67,
MKNK1, MKNK2, MKS1, MLLT6, MMAA, MMAB, MMACHC, MME, MMEL1, MMGT1, MMP8, MMS22L, MND1, MOB1A, MOCS3, MOGAT1, MORN2, MOS, MPDZ, MPHOSPH10, MPI, MPND, MPP1, MPP3, MPP4,
MPPE1, MPV17, MPV17L2, MPZL3, MRAP2, MRE11, MREG, MRNIP, MRPL1, MRPL11, MRPL12, MRPL16, MRPL2, MRPL21, MRPL32, MRPL34, MRPL4, MRPL43, MRPL46, MRPL48, MRPL49, MRPL50, MRPL54, MRPL9, MRPS11,
MRPS12, MRPS15, MRPS16, MRPS18C, MRTFA, MSANTD1, MSH2, MSRB3, MST1R, MSTN, MSX2P1, MT1DP, MTA3, MTFR2, MTG1, MTHFSD, MTIF2, MTMR14, MTMR9LP, MTNAP1, MTNR1B, MTRF1, MTTP, MTX3, MUL1,
MUTYH, MVB12A, MVD, MVK, MXD1, MYB, MYBBP1A, MYBL1, MYCBP, MYCNOS, MYDGF, MYH10, MYH11, MYL6B, MYLK, MYO15B, MYO3B, MYOCD, MZT1, N4BP2, NAA38, NAA50, NAA80, NAB1, NAGPA,
NALF1, NANP, NAPRT, NARS2, NAT10, NAT16, NAT8B, NBL1, NBR2, NCAPG2, NCAPH, NCAPH2, NCOA3, NCOR1, NCSTN, NDUFA3, NDUFAF5, NDUFS1, NDUFS8, NDUFV1, NDUFV3, NECAP1, NEDD4, NEIL3, NEK2,
NELFB, NEU1, NEURL2, NEURL3, NEURL4, NEUROD4, NEUROG2, NEUROG3, NFATC1, NFATC2, NFATC2IP, NFE2L3, NFKBID, NFKBIZ, NFS1, NGDN, NGLY1, NHLRC1, NHLRC2, NID1, NIF3L1, NIP7, NIPAL1, NIT2, NKAPD1,
NKIRAS1, NKX2-3, NKX3-1, NKX3-2, NKX6-1, NLGN2, NLN, NLRP14, NME1, NME1-NME2, NME6, NME7, NME9, NMI, NMRAL1, NNAT, NNT, NOC4L, NOL11, NOL8, NOL9, NOM1, NOP14, NOP2, NOP53,
NOVA2, NOXA1, NPAT, NPFFR1, NPM2, NPNT, NPPC, NPR2, NPTX2, NPY2R, NPY5R, NQO1, NR2C1, NR2E1, NR2F6, NSD3, NSMCE1, NSUN5, NT5M, NTAQ1, NUCB2, NUDC, NUDT1, NUDT15, NUDT16L2P,
NUDT17, NUDT6, NUDT7, NUDT8, NUF2, NUFIP1, NUMA1, NUMBL, NUP107, NUP133, NUP85, NUP93, NUPR1, NUSAP1, NWD2, NXPH2, NXPH3, NXT1, ODAD4, ODR4, OFD1, OGFOD3, OIP5, OLMALINC, OPA3,
OR1N2, OR2F2, OR2T11, ORAI2, ORC2, ORMDL3, OSGEPL1, OSMR, OSR2, OTOP3, OTULIN, OTX1, OXLD1, OXNAD1, P2RX4, P2RX5, P2RX5-TAX1BP3, PA2G4, PAAF1, PABPC1L, PACS1, PAF1, PAICS, PAK6-AS1, PALB2,
PALM2AKAP2, PAN2, PAPSS2, PARD6B, PARD6G, PARP14, PARP2, PARP3, PARP6, PARPBP, PARS2, PARVA, PARVG, PATJ, PAXBP1-AS1, PBOV1, PCARE, PCBD1, PCDH18, PCDH8, PCED1A, PCGF2, PCLAF, PCNA-AS1, PCSK1,
PCSK4, PCSK7, PDCD2, PDCL3, PDE1C, PDE3B, PDE8B, PDX1, PDXDC1, PDZD11, PDZD7, PDZRN4, PEAK3, PEBP4, PECAM1, PECR, PEF1, PELO, PEMT, PENK, PEPD, PER3, PERP, PEX13, PEX5L,
PEX7, PFKM, PGAM1, PGAM5, PGAP3, PGBD1, PGM2, PGM2L1, PGM3, PHB2, PHC1, PHETA1, PHF19, PHF20, PHF5A, PHF7, PHLDA2, PHOSPHO2, PHOSPHO2-KLHL23, PHOX2B, PIBF1, PICK1, PIGB, PIGG, PIGK,
PIGP, PIGS, PIGW, PIGX, PIGZ, PIH1D1, PIH1D2, PIK3AP1, PIK3CD-AS1, PIK3R3, PIMREG, PIP, PIP5K1B, PITPNM1, PKHD1L1, PKN1, PKNOX1, PLAAT2, PLAAT4, PLAAT5, PLAG1, PLAU, PLCD3, PLCE1, PLCXD3,
PLEK2, PLEKHD1, PLEKHG3, PLEKHM2, PLGRKT, PLIN1, PLIN4, PLIN5, PLK1, PLK4, PLOD3, PLRG1, PLS1, PLXDC1, PLXND1, PMAIP1, PMEL, PNMA1, PNMA8A, POC1A, PODXL, POLA2, POLD1, POLD3, POLH,
POLK, POLL, POLM, POLQ, POLR1G, POLR1H, POLR2D, POLR2J4, POLR2K, POLR2L, POLR3D, POLR3F, POLR3G, POLR3K, POLRMT, POM121L2, POP4, POP7, POPDC2, POU3F1, POU4F2, POU4F3, POU6F1, PPAN, PPAN-P2RY11,
PPARGC1A, PPAT, PPCS, PPFIBP1, PPIH, PPIL3, PPIL6, PPM1J, PPM1N, PPP1R13B, PPP1R13L, PPP1R14B, PPP1R1C, PPP1R26, PPP1R36, PPP1R42, PPP3CB, PPP4R1, PRDM14, PRDX5, PRELID1, PRIM2, PRKAA2, PRKAR2B, PRKCH,
PRKCSH, PRKDC, PRLHR, PRMT5, PRMT7, PRMT8, PRND, PROK2, PRORP, PROX2, PRP4K, PRPF31, PRPH, PRR5, PRRT4, PRSS12, PRSS33, PRXL2A, PRXL2C, PSMA1, PSMB1, PSMC4, PSMD10, PSMD13, PSMD3,
PSMG3, PSPH, PTCD1, PTCD2, PTCHD4, PTDSS1, PTGDR, PTGES, PTGFR, PTGIS, PTHLH, PTK2, PTPDC1, PTPMT1, PTPN3, PTPN5, PTPRO, PTPRR, PTRH1, PTRHD1, PUDP, PUS10, PUS7L, PWP1, PXT1,
PYROXD2, QARS, QPCT, QPCTL, QRFP, QRFPR, QRSL1, R3HDM1, RAB17, RAB22A, RAB23, RAB24, RAB27A, RAB27B, RAB2B, RAB39A, RAB3A, RAB3C, RAB4B, RAB4B-EGLN2, RABEP2, RABEPK, RABGAP1L, RABIF, RABL6,
RAC3, RACGAP1, RAD17, RAD18, RAD51, RAD51C, RAD54B, RAD54L, RAET1K, RAET1L, RAMAC, RAMP3, RAPGEF5, RARG, RARRES1, RASA1, RASGRF1, RASSF7, RAVER1, RBFA, RBFOX2, RBIS, RBL1, RBM11, RBM19,
RBM42, RBM43, RBM8A, RBP4, RBSN, RDM1, REEP6, RELA, REM1, REXO4, RFC3, RFC4, RFC5, RFNG, RFX5, RFX6, RFX7, RFXANK, RGL2, RGS11, RGS17, RGS2, RGS5, RGS9BP, RHBDD1,
RHBDF1, RHBG, RHCG, RHEBL1, RHOJ, RHOT2, RIBC2, RIC1, RIMKLA, RIN1, RIPK1, RITA1, RMI2, RNASE4, RNASEH1, RNF123, RNF126P1, RNF152, RNF167, RNF213, RNF214, RNF25, RNF40, RNLS, RNPS1,
RNU11, RNU6ATAC, RO60, ROGDI, ROM1, ROMO1, RPAP2, RPF2, RPGRIP1L, RPL13, RPL15, RPL17, RPL17-C18orf32, RPL18, RPL21P44, RPL26L1, RPL36, RPL7A, RPL7L1, RPP25, RPP38, RPP38-DT, RPPH1, RPS5, RPS6KA2,
RPS6KA5, RPSA2, RRM1, RRM2, RRN3, RRP9, RSL1D1, RSPH3, RSPH4A, RSU1, RTF2, RTN4IP1, RTN4RL2, RUBCNL, RUNDC3B, RUNX1, RUSC2, RUVBL1, RWDD4, S100A4, S100B, S1PR1, S1PR3, SAMD5, SAMD9,
SAP130, SARM1, SARS2, SASS6, SAXO2, SAYSD1, SBSN, SCAI, SCARF2, SCGB1D2, SCLY, SCN3B, SCNN1G, SCRN2, SCRT2, SCUBE2, SDE2, SDF2L1, SDK1, SEC22A, SEC22B, SEC24A, SEC24C, SEC61B, SEC61G,
SEH1L, SELENOI, SELENOW, SEMA3E, SEMA4F, SENP1, SEPHS1, SEPSECS, SEPTIN9, SERF2, SERHL2, SERPINA5, SERPINB8, SERPIND1, SERPINH1, SERTAD1, SERTAD2, SERTAD3, SETD6, SEZ6L, SEZ6L2, SFXN2, SFXN3, SFXN5, SGMS2,
SGO1, SGO2, SGPL1, SGTB, SH2B1, SH2D3A, SH2D4A, SH3GL3, SH3TC1, SH3TC2, SHANK3, SHARPIN, SHC4, SHCBP1, SHF, SHISA3, SHISA5, SHISAL2A, SHISAL2B, SHMT2, SHQ1, SIPA1L3, SIRT5, SIX3, SIX6,
SKA1, SLA, SLAMF8, SLC12A8, SLC16A11, SLC16A13, SLC16A8, SLC17A5, SLC17A9, SLC18A3, SLC19A1, SLC19A3, SLC24A3, SLC25A10, SLC25A11, SLC25A21, SLC25A35, SLC25A39, SLC25A40, SLC25A5, SLC25A5-AS1, SLC25A6, SLC26A2, SLC26A4, SLC26A5,
SLC26A6, SLC27A2, SLC27A4, SLC27A6, SLC29A2, SLC2A4, SLC2A8, SLC30A6, SLC30A9, SLC35A3, SLC35D3, SLC35E4, SLC35F1, SLC35F2, SLC35F4, SLC35G2, SLC38A6, SLC38A9, SLC39A9, SLC3A2, SLC41A3, SLC43A3, SLC46A1, SLC46A3, SLC47A1,
SLC49A4, SLC4A11, SLC5A6, SLC60A1, SLC6A2, SLC6A20, SLC6A5, SLC75A1, SLC7A10, SLC7A11, SLC7A2, SLC7A5, SLC7A6OS, SLC9A3-OT1, SLC9A8, SLC9D1, SLCO2A1, SLCO4C1, SLEAR, SLF1, SLFN11, SLFN12, SLFN13, SLIRP, SLIRP-OT1,
SLITRK2, SMARCAL1, SMC1A, SMC1B, SMC4, SMCHD1, SMIM15, SMIM26, SMIM43, SMIM8, SMOC1, SMPD4, SMUG1, SMYD5, SNAI3, SNAP47, SNHG1, SNHG32, SNHG4, SNHG7, SNORA21, SNORA33, SNORA3B, SNORA44, SNORA49,
SNORA6, SNORA61, SNORA64, SNORA70, SNORA70C, SNORA71D, SNORA71E, SNORA80B, SNORA81, SNORD103C, SNORD110, SNORD18A, SNORD25, SNORD26, SNORD27, SNORD28, SNORD32A, SNORD38A, SNORD45A, SNORD46, SNORD4A, SNORD58B, SNORD59A, SNORD60, SNORD68,
SNORD72, SNORD74, SNORD83B, SNRNP40, SNRPC, SNRPD2, SNRPE, SNU13, SNUPN, SNX32, SNX7, SOCS1, SON, SORCS1, SOWAHB, SOX7, SP100, SP9, SPACA6, SPACA9, SPACDR, SPAG5, SPAG5-AS1, SPAG7, SPATA32,
SPATA6L, SPC25, SPDL1, SPG11, SPG7, SPHK2, SPHKAP, SPICE1, SPIDR, SPINDOC, SPIRE2, SPMIP8, SPNS1, SPOUT1, SPRTN, SPSB4, SPTB, SPTBN4, SPTLC1, SPTSSB, SPTY2D1, SRBD1, SRCAP, SRPRA, SRRD,
SRRM1, SRSF12, SRSF9, SSR2, SSR4, ST6GALNAC5, STARD13, STARD5, STAU2, STIL, STIP1, STK11IP, STK17A, STK17B, STK32B, STK32C, STK33, STK36, STOML2, STPG2, STUB1, STX1A, STX8, SUGP1, SULT1C4,
SUOX, SUPT3H, SUSD4, SUSD5, SUV39H1, SUV39H2, SV2B, SVIP, SWAP70, SWI5, SYAP1, SYDE2, SYNC, SYNE3, SYNGR4, SYNJ1, SYT15, SYT2, SYVN1, TAAR6, TACO1, TACR1, TACR3, TADA2A, TAF12,
TAF1A, TAF2, TAF7, TAF9, TANK, TAPBPL, TARBP2, TAS2R40, TBC1D19, TBC1D30, TBC1D7, TBL1X, TCAIM, TCERG1L, TCF15, TCF24, TCHP, TCN2, TCP1, TDRKH, TEAD2, TEAD4, TECPR1, TEDC2, TEFM,
TEKT1, TEKT3, TELO2, TEN1, TEN1-CDK3, TENT5C, TEP1, TEX26, TEX261, TFAP2C, TFIP11, TFPI2, TFPT, TGFA, TGIF2, TGM3, THAP2, THAP7, THAP7-AS1, THEM4, THG1L, THNSL1, THOC1, THRB, THSD7A,
THUMPD3, TICAM2, TICRR, TIFA, TIGD1, TIGD3, TIGD5, TIGD7, TIMM10B, TIMM9, TIPIN, TLCD3A, TLCD3B, TLL1, TLR2, TM4SF18, TM9SF1, TMC2, TMCO4, TMCO6, TMED1, TMEFF1, TMEM11, TMEM120A, TMEM132E,
TMEM138, TMEM140, TMEM143, TMEM151B, TMEM154, TMEM168, TMEM169, TMEM176A, TMEM176B, TMEM196, TMEM198, TMEM214, TMEM216, TMEM219, TMEM234, TMEM237, TMEM25, TMEM267, TMEM43, TMEM44, TMEM45A, TMEM52, TMEM53, TMEM59L, TMEM67,
TMEM74B, TMEM87A, TMEM97, TMIE, TMPO, TMPRSS2, TMT1B, TMUB2, TNFRSF11A, TNFRSF14, TNFRSF19, TNFRSF9, TNFSF10, TNFSF12, TNFSF12-TNFSF13, TNFSF18, TNFSF9, TNIP2, TNR, TOB1, TOGARAM1, TOMM22, TOMM40, TOMM70, TOP2A,
TOP6BL, TOR2A, TOR3A, TOX4, TP53, TP53TG1, TP53TG5, TPD52L2, TPM2, TPP2, TPPP2, TPR, TPRKB, TPX2, TRABD2A, TRADD, TRAF2, TRAIP, TRAPPC11, TRAPPC2, TRAPPC2B, TRAPPC2L, TRAPPC3, TRAPPC5, TREM1,
TRHDE, TRIAP1, TRIM36, TRIM61, TRIM67, TRIR, TRMO, TRMT10A, TRMT13, TRMT44, TRMT5, TROAP, TRPC4, TSACC, TSGA10, TSLIG1, TSPAN13, TSPAN15, TSPAN2, TSPAN4, TSR3, TSSK3, TTC12, TTC16, TTC23L,
TTC27, TTC3, TTC38, TTC9B, TTF2, TTI2, TTK, TTL, TTLL1, TTLL13, TTLL3, TTLL7, TTPAL, TUBB2A, TUBB6, TUBE1, TUFM, TUG1, TUT1, TWF1, TWIST1, TWIST2, TWNK, TXLNB, TXN2,
TXNIP, TXNRD2, TXNRD3, TYK2, TYW3, TYW5, U2AF1L4, UACA, UBA6, UBALD1, UBAP1, UBB, UBE2D3, UBE2D4, UBE2G2, UBL7, UBLCP1, UBR7, UBXN11, UBXN8, UCHL3, UCP2, ULBP1, ULK4, UMODL1,
UNC79, UNQ6494, UQCC1, UQCR10, UQCRH, UQCRQ, URGCP, UROS, USE1, USF1, USH1G, USO1, USP18, USP27X, USP36, USP5, USP51, UTP15, UTP20, UTP25, UTP4, UTP6, VAMP3, VAV2, VAX2,
VCF1, VCL, VGLL2, VIPR2, VMA21, VMA22, VPS13A, VPS13B, VPS13C, VPS16, VPS18, VPS26A, VPS28, VPS33A, VPS37C, VPS4A, VPS50, VSIG10, VSNL1, VWA3A, VWA3B, WARS2, WBP11, WDR18, WDR24,
WDR3, WDR35, WDR37, WDR4, WFDC2, WFDC3, WNT2, WNT3, WRAP73, XAB2, XKR4, XKR8, XPA, XPO5, XRCC2, XRN2, XTBD1, YAE1, YBX2, YEATS4, YIPF2, YJU2, YWHAZ, ZBED3, ZBTB26,
ZBTB37, ZBTB49, ZBTB6, ZBTB7C, ZBTB8B, ZC2HC1A, ZC3H13, ZC3H3, ZC3H7B, ZCCHC17, ZCCHC18, ZDHHC11, ZDHHC12, ZDHHC6, ZFAND4, ZFP28, ZFP30, ZFP41, ZFP64, ZFP69B, ZFP82, ZFR2, ZFYVE26, ZFYVE9, ZIK1,
ZKSCAN2, ZMYND12, ZMYND15, ZMYND19, ZNF106, ZNF107, ZNF112, ZNF114, ZNF121, ZNF165, ZNF174, ZNF18, ZNF181, ZNF189, ZNF20, ZNF202, ZNF204P, ZNF214, ZNF215, ZNF225, ZNF23, ZNF230, ZNF234, ZNF235, ZNF239,
ZNF248, ZNF252P, ZNF252P-AS1, ZNF26, ZNF260, ZNF266, ZNF274, ZNF284, ZNF295-AS1, ZNF30, ZNF300, ZNF32, ZNF321P, ZNF324, ZNF331, ZNF335, ZNF33A, ZNF343, ZNF345, ZNF354C, ZNF358, ZNF382, ZNF384, ZNF385B, ZNF397,
ZNF398, ZNF410, ZNF414, ZNF420, ZNF425, ZNF432, ZNF436, ZNF440, ZNF442, ZNF454, ZNF470, ZNF473CR, ZNF480, ZNF485, ZNF490, ZNF491, ZNF500, ZNF501, ZNF502, ZNF503-AS1, ZNF510, ZNF524, ZNF528, ZNF529, ZNF530,
ZNF544, ZNF546, ZNF547, ZNF559-ZNF177, ZNF561, ZNF569, ZNF573, ZNF577, ZNF578, ZNF579, ZNF584, ZNF594, ZNF605, ZNF606, ZNF611, ZNF613, ZNF614, ZNF615, ZNF616, ZNF619, ZNF620, ZNF623, ZNF629, ZNF639, ZNF653,
ZNF670, ZNF670-ZNF695, ZNF674, ZNF677, ZNF684, ZNF69, ZNF696, ZNF697, ZNF7, ZNF700, ZNF701, ZNF713, ZNF721, ZNF727, ZNF747, ZNF749, ZNF761, ZNF763, ZNF765, ZNF77, ZNF778, ZNF780B, ZNF781, ZNF785, ZNF788P,
ZNF790, ZNF791, ZNF793, ZNF804A, ZNF804B, ZNF816, ZNF816-ZNF321P, ZNF830, ZNF833P, ZNF835, ZNF836, ZNF84, ZNF846, ZNF850, ZNF876P, ZNF878, ZNHIT1, ZRANB2, ZSCAN16, ZSCAN32, ZSWIM2
